Organism: Macaca mulatta
Source: Gene Ontology annotations
Aspect: biological process
Evidence codes: IEA electronic annotation

Genes annotated directly (1):
- SLC2A5 (solute carrier family 2 member 5): involved in, IEA

GO term: fructose import across plasma membrane
The directed movement of fructose substance from outside of a cell, across the plasma membrane and into the cytosol.
Identifier: GO:1990539
Synonyms: fructose uptake
Parent terms: is a fructose transmembrane transport; is a hexose import across plasma membrane
